Organism: Homo sapiens
Source: miEAA, miRBase Seed family mature

microRNAs (1):
- hsa-miR-3675-5p

microRNA set: AUGGGGC
